structural constituent of muscle
Xenopus tropicalis, Gene Ontology annotations

The action of a molecule that contributes to the structural integrity of a muscle fiber.

Identifier: GO:0008307
Parent terms: is a structural molecule activity
Aspect: molecular function
Evidence codes: IBA biological aspect of ancestor; IEA electronic annotation

Genes annotated directly (1):
- synm (synemin): enables, IEA; IBA

Genes annotated directly: enables, IBA (13):
- myom1 (myomesin 1)
- tcap (titin-cap)
- myom3 (myomesin 3)
- myl1 (myosin light chain 1)
- csrp1 (cysteine and glycine rich protein 1)
- csrp3 (cysteine and glycine rich protein 3)
- myom2 (myomesin 2)
- mybpc3 (myosin binding protein C3)
- csrp2 (cysteine and glycine rich protein 2)
- XB5889096 (myosin-binding protein C, fast-type-like)
- myl6 (myosin light chain 6)
- mybpc1 (myosin binding protein C1)
- mybpc2 (myosin binding protein C2)
